# regulation of cilium assembly (GO:1902017)

Organism: Homo sapiens
Source: miEAA, GO Annotations indirect mature

microRNAs (697):
hsa-let-7a-5p, hsa-let-7b-5p, hsa-let-7c-5p, hsa-let-7d-5p, hsa-let-7e-5p, hsa-let-7f-5p, hsa-let-7g-5p, hsa-let-7i-5p, hsa-miR-106b-5p, hsa-miR-10a-5p, hsa-miR-10b-5p, hsa-miR-1199-5p, hsa-miR-1200, hsa-miR-1207-5p, hsa-miR-122-3p, hsa-miR-122-5p, hsa-miR-1226-3p, hsa-miR-1228-3p, hsa-miR-1236-3p, hsa-miR-1236-5p, hsa-miR-1238-5p, hsa-miR-124-3p, hsa-miR-1243, hsa-miR-1245b-5p, hsa-miR-1247-3p,
hsa-miR-1250-3p, hsa-miR-1252-3p, hsa-miR-1253, hsa-miR-1255b-2-3p, hsa-miR-125a-3p, hsa-miR-125a-5p, hsa-miR-125b-5p, hsa-miR-126-3p, hsa-miR-126-5p, hsa-miR-1261, hsa-miR-1262, hsa-miR-1265, hsa-miR-1271-5p, hsa-miR-1273h-5p, hsa-miR-1277-5p, hsa-miR-1279, hsa-miR-128-3p, hsa-miR-1285-3p, hsa-miR-1288-5p, hsa-miR-129-5p, hsa-miR-1295b-5p, hsa-miR-1297, hsa-miR-1303, hsa-miR-130a-5p, hsa-miR-130b-3p,
hsa-miR-130b-5p, hsa-miR-1321, hsa-miR-133a-3p, hsa-miR-135b-5p, hsa-miR-139-5p, hsa-miR-140-3p, hsa-miR-142-3p, hsa-miR-143-5p, hsa-miR-144-3p, hsa-miR-145-3p, hsa-miR-1468-3p, hsa-miR-1470, hsa-miR-149-3p, hsa-miR-149-5p, hsa-miR-150-3p, hsa-miR-150-5p, hsa-miR-151a-3p, hsa-miR-151a-5p, hsa-miR-153-3p, hsa-miR-155-5p, hsa-miR-15a-5p, hsa-miR-15b-3p, hsa-miR-15b-5p, hsa-miR-16-2-3p, hsa-miR-16-5p,
hsa-miR-17-5p, hsa-miR-181a-5p, hsa-miR-181b-5p, hsa-miR-181c-5p, hsa-miR-181d-5p, hsa-miR-182-5p, hsa-miR-1825, hsa-miR-1827, hsa-miR-185-5p, hsa-miR-186-3p, hsa-miR-186-5p, hsa-miR-188-3p, hsa-miR-190a-3p, hsa-miR-191-3p, hsa-miR-1910-3p, hsa-miR-1912-3p, hsa-miR-192-5p, hsa-miR-193b-3p, hsa-miR-193b-5p, hsa-miR-194-3p, hsa-miR-195-3p, hsa-miR-195-5p, hsa-miR-196a-3p, hsa-miR-197-3p, hsa-miR-1976,
hsa-miR-198, hsa-miR-199a-5p, hsa-miR-199b-5p, hsa-miR-19a-3p, hsa-miR-19b-3p, hsa-miR-202-5p, hsa-miR-203a-5p, hsa-miR-20a-5p, hsa-miR-20b-5p, hsa-miR-21-5p, hsa-miR-210-3p, hsa-miR-211-3p, hsa-miR-2114-3p, hsa-miR-215-5p, hsa-miR-216a-3p, hsa-miR-218-1-3p, hsa-miR-218-2-3p, hsa-miR-219a-1-3p, hsa-miR-22-3p, hsa-miR-222-3p, hsa-miR-224-3p, hsa-miR-224-5p, hsa-miR-2392, hsa-miR-23a-3p, hsa-miR-23b-3p,
hsa-miR-23c, hsa-miR-24-3p, hsa-miR-25-3p, hsa-miR-25-5p, hsa-miR-2682-3p, hsa-miR-2682-5p, hsa-miR-26a-5p, hsa-miR-26b-5p, hsa-miR-27a-3p, hsa-miR-27b-3p, hsa-miR-296-3p, hsa-miR-299-5p, hsa-miR-302a-5p, hsa-miR-302b-5p, hsa-miR-302d-5p, hsa-miR-3064-3p, hsa-miR-30a-5p, hsa-miR-30b-3p, hsa-miR-30b-5p, hsa-miR-30c-1-3p, hsa-miR-30c-2-3p, hsa-miR-30c-5p, hsa-miR-30d-5p, hsa-miR-30e-3p, hsa-miR-30e-5p,
hsa-miR-31-5p, hsa-miR-3116, hsa-miR-3120-3p, hsa-miR-3122, hsa-miR-3125, hsa-miR-3133, hsa-miR-3140-5p, hsa-miR-3142, hsa-miR-3144-5p, hsa-miR-3145-3p, hsa-miR-3153, hsa-miR-3156-3p, hsa-miR-3157-5p, hsa-miR-3163, hsa-miR-3165, hsa-miR-3187-3p, hsa-miR-3187-5p, hsa-miR-3190-3p, hsa-miR-3190-5p, hsa-miR-3191-3p, hsa-miR-3197, hsa-miR-3198, hsa-miR-3199, hsa-miR-32-5p, hsa-miR-3202,
hsa-miR-320a-3p, hsa-miR-324-5p, hsa-miR-328-3p, hsa-miR-329-3p, hsa-miR-329-5p, hsa-miR-335-3p, hsa-miR-335-5p, hsa-miR-337-3p, hsa-miR-338-5p, hsa-miR-339-5p, hsa-miR-342-3p, hsa-miR-342-5p, hsa-miR-34a-5p, hsa-miR-34b-3p, hsa-miR-34b-5p, hsa-miR-34c-3p, hsa-miR-3529-5p, hsa-miR-3609, hsa-miR-361-3p, hsa-miR-3613-3p, hsa-miR-3614-5p, hsa-miR-362-3p, hsa-miR-362-5p, hsa-miR-363-3p, hsa-miR-363-5p,
hsa-miR-3650, hsa-miR-3655, hsa-miR-365a-5p, hsa-miR-365b-5p, hsa-miR-3661, hsa-miR-3664-3p, hsa-miR-3664-5p, hsa-miR-3665, hsa-miR-3667-3p, hsa-miR-367-3p, hsa-miR-3672, hsa-miR-3679-3p, hsa-miR-3680-3p, hsa-miR-3681-3p, hsa-miR-3681-5p, hsa-miR-3685, hsa-miR-3689a-3p, hsa-miR-3689b-3p, hsa-miR-3689c, hsa-miR-3689d, hsa-miR-369-3p, hsa-miR-370-3p, hsa-miR-3714, hsa-miR-371a-5p, hsa-miR-371b-3p,
hsa-miR-371b-5p, hsa-miR-372-5p, hsa-miR-373-3p, hsa-miR-373-5p, hsa-miR-374c-5p, hsa-miR-375-3p, hsa-miR-377-5p, hsa-miR-378a-3p, hsa-miR-378a-5p, hsa-miR-379-5p, hsa-miR-383-3p, hsa-miR-384, hsa-miR-3913-5p, hsa-miR-3915, hsa-miR-3916, hsa-miR-3922-5p, hsa-miR-3924, hsa-miR-3925-3p, hsa-miR-3926, hsa-miR-3927-3p, hsa-miR-3928-3p, hsa-miR-3929, hsa-miR-3941, hsa-miR-3942-5p, hsa-miR-3973,
hsa-miR-3974, hsa-miR-3977, hsa-miR-410-3p, hsa-miR-411-5p, hsa-miR-412-3p, hsa-miR-421, hsa-miR-423-3p, hsa-miR-4252, hsa-miR-4257, hsa-miR-4264, hsa-miR-4268, hsa-miR-4269, hsa-miR-4270, hsa-miR-4272, hsa-miR-4273, hsa-miR-4279, hsa-miR-4282, hsa-miR-4284, hsa-miR-4286, hsa-miR-4287, hsa-miR-4289, hsa-miR-4290, hsa-miR-4301, hsa-miR-4302, hsa-miR-4306,
hsa-miR-4309, hsa-miR-4311, hsa-miR-4329, hsa-miR-4421, hsa-miR-4422, hsa-miR-4426, hsa-miR-4432, hsa-miR-4433a-3p, hsa-miR-4433b-5p, hsa-miR-4434, hsa-miR-4435, hsa-miR-4436b-3p, hsa-miR-4438, hsa-miR-4441, hsa-miR-4446-5p, hsa-miR-4448, hsa-miR-4458, hsa-miR-4463, hsa-miR-4465, hsa-miR-4468, hsa-miR-4469, hsa-miR-4470, hsa-miR-4476, hsa-miR-4478, hsa-miR-448,
hsa-miR-4481, hsa-miR-4493, hsa-miR-4497, hsa-miR-4499, hsa-miR-449c-5p, hsa-miR-4500, hsa-miR-4503, hsa-miR-4506, hsa-miR-450a-1-3p, hsa-miR-450b-5p, hsa-miR-4514, hsa-miR-4516, hsa-miR-4519, hsa-miR-451b, hsa-miR-4522, hsa-miR-4524a-3p, hsa-miR-4524b-3p, hsa-miR-4528, hsa-miR-4536-5p, hsa-miR-455-3p, hsa-miR-4632-5p, hsa-miR-4633-3p, hsa-miR-4633-5p, hsa-miR-4635, hsa-miR-4643,
hsa-miR-4644, hsa-miR-4647, hsa-miR-4649-3p, hsa-miR-4652-5p, hsa-miR-4658, hsa-miR-466, hsa-miR-4662b, hsa-miR-4663, hsa-miR-4666a-3p, hsa-miR-4666b, hsa-miR-4667-5p, hsa-miR-4668-5p, hsa-miR-4677-5p, hsa-miR-4684-5p, hsa-miR-4685-3p, hsa-miR-4691-5p, hsa-miR-4692, hsa-miR-4695-3p, hsa-miR-4695-5p, hsa-miR-4696, hsa-miR-4698, hsa-miR-4700-5p, hsa-miR-4701-3p, hsa-miR-4701-5p, hsa-miR-4703-5p,
hsa-miR-4708-3p, hsa-miR-4713-5p, hsa-miR-4715-3p, hsa-miR-4716-5p, hsa-miR-4722-5p, hsa-miR-4726-3p, hsa-miR-4728-5p, hsa-miR-4733-3p, hsa-miR-4736, hsa-miR-4739, hsa-miR-4742-5p, hsa-miR-4744, hsa-miR-4745-5p, hsa-miR-4751, hsa-miR-4752, hsa-miR-4753-5p, hsa-miR-4756-5p, hsa-miR-4757-5p, hsa-miR-4758-5p, hsa-miR-4760-3p, hsa-miR-4763-3p, hsa-miR-4765, hsa-miR-4768-3p, hsa-miR-4768-5p, hsa-miR-4773,
hsa-miR-4775, hsa-miR-4786-5p, hsa-miR-4789-3p, hsa-miR-4789-5p, hsa-miR-4793-3p, hsa-miR-4797-3p, hsa-miR-4803, hsa-miR-483-3p, hsa-miR-483-5p, hsa-miR-484, hsa-miR-485-5p, hsa-miR-487a-5p, hsa-miR-487b-3p, hsa-miR-487b-5p, hsa-miR-488-3p, hsa-miR-493-5p, hsa-miR-494-3p, hsa-miR-497-3p, hsa-miR-499a-3p, hsa-miR-499b-3p, hsa-miR-5001-3p, hsa-miR-5002-5p, hsa-miR-5009-3p, hsa-miR-500a-5p, hsa-miR-500b-3p,
hsa-miR-500b-5p, hsa-miR-501-5p, hsa-miR-5011-5p, hsa-miR-503-3p, hsa-miR-504-3p, hsa-miR-504-5p, hsa-miR-505-3p, hsa-miR-505-5p, hsa-miR-507, hsa-miR-508-5p, hsa-miR-5088-3p, hsa-miR-5093, hsa-miR-5094, hsa-miR-511-3p, hsa-miR-513a-5p, hsa-miR-513c-5p, hsa-miR-514b-5p, hsa-miR-515-5p, hsa-miR-5186, hsa-miR-5189-5p, hsa-miR-5192, hsa-miR-519a-3p, hsa-miR-519b-3p, hsa-miR-519c-3p, hsa-miR-519d-3p,
hsa-miR-519d-5p, hsa-miR-519e-5p, hsa-miR-520a-5p, hsa-miR-520g-3p, hsa-miR-520h, hsa-miR-525-5p, hsa-miR-532-3p, hsa-miR-532-5p, hsa-miR-541-5p, hsa-miR-548a-5p, hsa-miR-548aa, hsa-miR-548ab, hsa-miR-548ac, hsa-miR-548ad-5p, hsa-miR-548ae-3p, hsa-miR-548ae-5p, hsa-miR-548ah-3p, hsa-miR-548ah-5p, hsa-miR-548aj-3p, hsa-miR-548ak, hsa-miR-548am-3p, hsa-miR-548am-5p, hsa-miR-548an, hsa-miR-548ap-3p, hsa-miR-548ap-5p,
hsa-miR-548aq-3p, hsa-miR-548aq-5p, hsa-miR-548ar-5p, hsa-miR-548as-3p, hsa-miR-548as-5p, hsa-miR-548at-3p, hsa-miR-548au-3p, hsa-miR-548au-5p, hsa-miR-548ay-3p, hsa-miR-548ay-5p, hsa-miR-548b-3p, hsa-miR-548b-5p, hsa-miR-548bb-3p, hsa-miR-548bb-5p, hsa-miR-548c-3p, hsa-miR-548c-5p, hsa-miR-548d-3p, hsa-miR-548d-5p, hsa-miR-548h-3p, hsa-miR-548h-5p, hsa-miR-548i, hsa-miR-548j-3p, hsa-miR-548j-5p, hsa-miR-548n, hsa-miR-548o-5p,
hsa-miR-548p, hsa-miR-548q, hsa-miR-548s, hsa-miR-548t-3p, hsa-miR-548w, hsa-miR-548x-3p, hsa-miR-548y, hsa-miR-548z, hsa-miR-551b-5p, hsa-miR-553, hsa-miR-556-3p, hsa-miR-557, hsa-miR-5571-3p, hsa-miR-558, hsa-miR-5580-3p, hsa-miR-5584-5p, hsa-miR-559, hsa-miR-5591-3p, hsa-miR-561-3p, hsa-miR-562, hsa-miR-5692a, hsa-miR-5693, hsa-miR-5694, hsa-miR-5695, hsa-miR-5697,
hsa-miR-5698, hsa-miR-5699-3p, hsa-miR-5703, hsa-miR-571, hsa-miR-574-5p, hsa-miR-577, hsa-miR-581, hsa-miR-584-5p, hsa-miR-588, hsa-miR-590-3p, hsa-miR-592, hsa-miR-593-3p, hsa-miR-597-5p, hsa-miR-603, hsa-miR-605-3p, hsa-miR-605-5p, hsa-miR-6072, hsa-miR-6077, hsa-miR-6080, hsa-miR-6083, hsa-miR-6086, hsa-miR-6089, hsa-miR-612, hsa-miR-6126, hsa-miR-6134,
hsa-miR-616-5p, hsa-miR-6165, hsa-miR-629-3p, hsa-miR-631, hsa-miR-635, hsa-miR-648, hsa-miR-6499-3p, hsa-miR-6500-3p, hsa-miR-6500-5p, hsa-miR-6501-3p, hsa-miR-6504-3p, hsa-miR-6511a-5p, hsa-miR-6512-3p, hsa-miR-6513-5p, hsa-miR-6516-3p, hsa-miR-6516-5p, hsa-miR-655-3p, hsa-miR-655-5p, hsa-miR-656-3p, hsa-miR-658, hsa-miR-659-5p, hsa-miR-661, hsa-miR-665, hsa-miR-6715b-5p, hsa-miR-6716-5p,
hsa-miR-6720-5p, hsa-miR-6724-5p, hsa-miR-6731-5p, hsa-miR-6732-3p, hsa-miR-6733-5p, hsa-miR-6735-5p, hsa-miR-6736-5p, hsa-miR-6739-3p, hsa-miR-6739-5p, hsa-miR-6740-3p, hsa-miR-6742-3p, hsa-miR-6744-3p, hsa-miR-6745, hsa-miR-6746-5p, hsa-miR-6747-3p, hsa-miR-6751-3p, hsa-miR-6752-3p, hsa-miR-6753-5p, hsa-miR-6754-3p, hsa-miR-6754-5p, hsa-miR-6755-3p, hsa-miR-6758-5p, hsa-miR-676-5p, hsa-miR-6760-5p, hsa-miR-6765-5p,
hsa-miR-6771-3p, hsa-miR-6771-5p, hsa-miR-6772-3p, hsa-miR-6773-5p, hsa-miR-6774-5p, hsa-miR-6776-3p, hsa-miR-6776-5p, hsa-miR-6778-3p, hsa-miR-6779-3p, hsa-miR-6779-5p, hsa-miR-6780a-5p, hsa-miR-6781-3p, hsa-miR-6785-5p, hsa-miR-6788-5p, hsa-miR-6790-5p, hsa-miR-6792-3p, hsa-miR-6792-5p, hsa-miR-6799-5p, hsa-miR-6807-5p, hsa-miR-6808-5p, hsa-miR-6810-5p, hsa-miR-6814-5p, hsa-miR-6817-3p, hsa-miR-6818-3p, hsa-miR-6823-3p,
hsa-miR-6823-5p, hsa-miR-6828-5p, hsa-miR-6831-5p, hsa-miR-6832-5p, hsa-miR-6833-3p, hsa-miR-6833-5p, hsa-miR-6835-3p, hsa-miR-6837-3p, hsa-miR-6840-3p, hsa-miR-6845-3p, hsa-miR-6849-3p, hsa-miR-6849-5p, hsa-miR-6851-5p, hsa-miR-6852-5p, hsa-miR-6856-5p, hsa-miR-6859-5p, hsa-miR-6860, hsa-miR-6864-3p, hsa-miR-6864-5p, hsa-miR-6867-3p, hsa-miR-6867-5p, hsa-miR-6871-5p, hsa-miR-6872-3p, hsa-miR-6873-3p, hsa-miR-6873-5p,
hsa-miR-6874-5p, hsa-miR-6876-5p, hsa-miR-6878-5p, hsa-miR-6879-3p, hsa-miR-6879-5p, hsa-miR-6880-5p, hsa-miR-6882-5p, hsa-miR-6883-5p, hsa-miR-6884-5p, hsa-miR-6890-3p, hsa-miR-6891-3p, hsa-miR-6893-3p, hsa-miR-6893-5p, hsa-miR-6895-3p, hsa-miR-7-1-3p, hsa-miR-7-2-3p, hsa-miR-7-5p, hsa-miR-7106-3p, hsa-miR-7106-5p, hsa-miR-7110-3p, hsa-miR-7112-5p, hsa-miR-7113-3p, hsa-miR-7113-5p, hsa-miR-7151-3p, hsa-miR-7154-3p,
hsa-miR-7154-5p, hsa-miR-7156-5p, hsa-miR-7159-5p, hsa-miR-7160-5p, hsa-miR-7161-3p, hsa-miR-758-5p, hsa-miR-765, hsa-miR-766-3p, hsa-miR-769-3p, hsa-miR-769-5p, hsa-miR-7703, hsa-miR-7843-5p, hsa-miR-7845-5p, hsa-miR-7847-3p, hsa-miR-7849-3p, hsa-miR-7975, hsa-miR-7977, hsa-miR-8052, hsa-miR-8055, hsa-miR-8060, hsa-miR-8062, hsa-miR-8078, hsa-miR-8081, hsa-miR-8085, hsa-miR-8089,
hsa-miR-8485, hsa-miR-873-5p, hsa-miR-877-3p, hsa-miR-887-5p, hsa-miR-888-5p, hsa-miR-889-3p, hsa-miR-892b, hsa-miR-9-5p, hsa-miR-922, hsa-miR-92a-3p, hsa-miR-92b-3p, hsa-miR-92b-5p, hsa-miR-93-3p, hsa-miR-93-5p, hsa-miR-933, hsa-miR-939-3p, hsa-miR-940, hsa-miR-942-5p, hsa-miR-944, hsa-miR-95-5p, hsa-miR-96-5p, hsa-miR-98-5p
